# Odontogenic Tumors

Organism: Homo sapiens
Source: miEAA, HMDD precursor

microRNAs (3):
hsa-mir-16-1, hsa-mir-15a, hsa-mir-16-2
